Organism: Mus musculus
Source: miEAA, miRWalk Diseases mature

microRNAs (5):
- mmu-miR-192-5p
- mmu-miR-215-5p
- mmu-miR-216a-5p
- mmu-miR-29c-3p
- mmu-miR-93-5p

microRNA set: Diabetic Nephropathies
